Organism: Candida albicans SC5314
Source: Gene Ontology annotations
Aspect: cellular component
Evidence codes: IBA biological aspect of ancestor; IDA direct assay; IEA electronic annotation; IGI genetic interaction; IMP mutant phenotype; ISS sequence or structural similarity

Genes annotated directly (5):
- HAP2 (Hap2p): part of, IBA
- HAP3 (Hap3p): part of, IEA; IBA
- HAP43 (Hap43p): part of, IDA PMID:18503007
- HAP31 (Hap31p): part of, IBA
- HAP5 (Hap5p): part of, IMP PMID:16215174; IGI with SGD:S000005885 PMID:16215174; IDA PMID:18503007; ISS PMID:16215174; 1 more

GO term: CCAAT-binding factor complex
A heteromeric transcription factor complex that binds to the CCAAT-box upstream of promoters; functions as both an activator and a repressor, depending on its interacting cofactors. Typically trimeric consisting of NFYA, NFYB and NFYC subunits. In Saccharomyces, it activates the transcription of genes in response to growth in a nonfermentable carbon source and consists of four known subunits: HAP2, HAP3, HAP4 and HAP5.
Identifier: GO:0016602
Parent terms: is a RNA polymerase II transcription regulator complex
